Organism: Mus musculus
Source: Mouse Genome Informatics, Mammalian Phenotype annotations of single-gene genotypes

Genes whose perturbation gives this phenotype (3):
- Or51e2 (olfactory receptor family 51 subfamily E member 2): Or51e2<tm1Mom>/Or51e2<tm1Mom> PMID:26560302
- Glra1 (glycine receptor, alpha 1 subunit): Glra1<spd-ot>/Glra1<spd-ot> PMID:11742725
- Grin1 (glutamate receptor, ionotropic, NMDA1 (zeta 1)): Grin1<tm1Cur>/Grin1<tm1.1Phs> PMID:10729336

Further genes annotated to more specific terms (70):
Ace2, Adgrf5, Agl, Aldoc, Arap1, Arid4a, Asap1, Atoh1, Bach2, bd, Bdnf, Braf, Chd2, Cpeb2, Csnk1g2, Cyth4, Decr2, Dhcr7, Dnm1l, Drd2, Dscam, Eef2kmt, Egr2, Epas1, Epc2,
Flnb, Foxd1, Foxp2, Hcrt, Hif1an, Hmox2, Ighmbp2, Ilf3, Kcnj3, Kcnn3, Lama2, Lmna, Mcrip1, Mecp2, Mir34a, Mpig6b, Ndufs4, Nos1, Nrxn1, Nucks1, Nudt19, Parp12, Pfn4, Phox2a, Phpt1,
Pip4p1, Pitx3, Pnck, Rxfp2, Ryr1, Scube3, Sepsecs, Sgca, Sgcd, Slc6a9, Sox11, Syt17, Taar6, Tacr1, Thpo, Tlx3, Tph2, Tpp1, Unc13a, Zscan10

Phenotype: abnormal pulmonary respiratory rate
deviation from the normal number of breaths per minute
Identifier: MP:0005572
Synonyms: abnormal BF; abnormal breathing frequency; abnormal pulmonary ventilation rate; abnormal respiration rate; abnormal respiratory rate; abnormal ventilation rate
Parent terms: is a abnormal breathing pattern
Child terms with annotated genes: increased pulmonary respiratory rate (43); decreased pulmonary respiratory rate (26); abnormal pulmonary respiratory rate response (3)
